Organism: Homo sapiens
Source: ChEA3 tissue library, all tissues
Content: genes co-expressed with the factor in samples of this tissue

Co-expressed genes (300):
ZSCAN10, SEPHS1, VRTN, LIN28A, LRRK1, CLDN6, PODXL, PHC1, DNMT3B, TRIM71, C13orf42, TENT5B, SLC7A3, CYP2S1, PHC1P1, RCC2, EPHA1, GPC4, ABHD12B, PRDM14, RBPMS2, ARID3B, HHLA1, HES3, ZFP42,
LARGE2, FZD7, GPR176, JARID2, LRRN1, SALL2, CBS, SEMA6A, TEAD2, CD24, IGF2BP3, GLDC, TRIM28, APELA, RCOR2, NLN, CNMD, FOXH1, LOC102724560, HMGA1, AKIRIN1, CECR2, USP44, VASH2, TEAD4,
PFAS, FGFR1, SLC16A1, NANOG, IGF2BP1, RRAS2, NLGN4X, PCDH1, L1TD1, N4BP3, TCF7L1, DPPA4, SCGB3A2, NACC1, KLRG2, F11R, MFGE8, CLN8, UGP2, TKT, SPINDOC, KIF26A, MAD2L2, FRAS1, CBX2,
BEND4, NASP, CRIPTO, FBN3, MSH2, PHGDH, USP28, PARP1, LIN28B, UNG, WWC2, HMGB3, MTA3, MDN1, IPO5, CARM1, ANOS1, SMARCC1, TERF1, NKX1-2, SERBP1, PLA2G3, ALPL, PSIP1, AASS,
LAPTM4B, RBPMS, XRCC5, NANOGP8, PRMT1, PGAM1, ILF3, CDC25A, LMNB1, TDRP, FOXD3, PAICS, AIF1L, PDPN, RPSA, HNRNPM, SMARCD1, ZNF589, G3BP2, JADE1, G3BP1, KDM2B, LMNB2, USO1, DBN1,
HTR7, EIF2AK4, RPL39L, SNRPN, GFPT2, MCM5, BUB1B, NODAL, PTBP1, SINHCAF, HNRNPA1, COL26A1, POLR3G, NPM1, AC007325.2, NUP205, DESI2, WDHD1, ZBTB12, CGNL1, SOX13, CAD, KLHDC7A, GJA1, KDM1A,
PALM3, UTF1, FBXL19, MYBL2, AHCY, HNRNPAB, PSAT1, EPHB4, XPO1, HSPD1, CHAF1A, CDCA7L, HSP90AB1, TUNAR, PPM1B, RAC3, HNRNPD, SFRP1, CARHSP1, ESRP1, SALL4, HNRNPL, PAWR, NFE2L3, COL18A1,
PELP1, PPP1CC, MCM3, RAB15, ICMT, MYH10, TCOF1, KCNK5, TUBB, HNRNPC, GATAD2A, KHSRP, VCL, TRIM24, ZIC3, SERPINH1, TCF3, SLC39A1, USP9X, ZIC5, FAM220CP, MCM4, PRKCI, KDM4A, HSD17B4,
NT5DC2, DAZAP1, GULP1, FGF4, NUCLEOLIN, SMO, PLCB3, MLEC, EEF2, ADAMTS7, MRS2, RFWD3, CTBP2, CTB-50L17.10, ETV4, RP11-520B13.8, GAL, GABRB3, DSCC1, NPM3, YBX2, EHMT2, ARHGEF19, ANKS6, CSE1L,
SFRP2, CDCA5, WDR5, RBM12, JPT2, AP1M2, FADS2, STRN4, GINS1, RASL11B, STK26, HIP1, MID1IP1, NALF2, NSD1, AEN, DAG1, ADAMTS19, SIRT1, SLC7A8, TET1, UBFD1, SLC2A3, PMM2, CCT4,
RAB17, EPHX3, PRPS1, CACHD1, SAE1, TTLL12, POLD1, LARP1, RNF44, DSG2, PHF13, RIMS4, LLGL1, ERCC2, SPRY4, HNRNPA0, PDZD4, CNN2, LRPPRC, FRAT2, FGFR4, CENPH, FSCN1, PLCXD1, IGLON5,
EIF3B, ANAPC1, EXTL3, PCSK9, GRPR, SNRPA, BAX, OLFM2, SMPDL3B, UBE2K, TBC1D16, ZNF398, GTF3C1, LSR, SLC29A1, ZMYM3, BEND3, PIF1, SLC25A13, QSER1, VANGL2, GALNT17, HNRNPA3, SUPT16H, FHIP1A

Transcription factor: POU5F1 (POU class 5 homeobox 1)
